Phenotype: activation of monopolar cell growth at old end during septation
Species: Schizosaccharomyces pombe
Database: PomBase single-locus phenotype annotations
Description: A regulation phenotype observed in the vegetative growth phase of the life cycle in which activation of growth at the old end of a cell happens during cell division, before digestion of the septum.
Identifier: FYPO:0008389
Parent terms: is a abnormal activation of monopolar cell growth

Genes whose perturbation gives this phenotype (5):
- gef1 (RhoGEF for Cdc42 (Gef1)): gef1delta (deletion, microscopy) PMID:34523683
- ras1 (GTPase Ras1): ras1delta (deletion, microscopy) PMID:34523683
- rga4 (Rho-type GTPase-activating protein Rga4): rga4delta (deletion, microscopy) PMID:34523683
- sty1 (mitogen-activated protein kinase Sty1): sty1delta (deletion, microscopy) PMID:34523683
- tea1 (cell end marker Tea1): tea1delta (deletion, microscopy) PMID:34523683
